microRNA set: neuron projection regeneration
Species: Mus musculus
Database: miEAA, miRPathDB GO Biological process mature

microRNAs (1):
mmu-miR-1949
